Abnormal Cholesterol Homeostasis MP:0005278
Mus musculus, Enrichr library MGI Mammalian Phenotype Level 4 2024

Set type: genes associated with a phenotype
Resource: http://www.informatics.jax.org/

Genes (107):
- Abca1 (ATP-binding cassette, sub-family A member 1)
- Abcd3 (ATP-binding cassette, sub-family D member 3)
- Abcg5 (ATP binding cassette subfamily G member 5)
- Abcg8 (ATP binding cassette subfamily G member 8)
- Acy3 (aminoacylase 3)
- Aifm3 (apoptosis-inducing factor, mitochondrion-associated 3)
- Aire (autoimmune regulator)
- Alg1 (ALG1 chitobiosyldiphosphodolichol beta-mannosyltransferase)
- Ano4 (anoctamin 4)
- Ano6 (anoctamin 6)
- Ap4e1 (adaptor-related protein complex AP-4, epsilon 1)
- Apoa1 (apolipoprotein A-I)
- Apoa2 (apolipoprotein A-II)
- Apoa4 (apolipoprotein A-IV)
- Apob (apolipoprotein B)
- Apoe (apolipoprotein E)
- Apof (apolipoprotein F)
- Arhgap20 (Rho GTPase activating protein 20)
- Atp11c (ATPase, class VI, type 11C)
- Bok (BCL2-related ovarian killer)
- Capn10 (calpain 10)
- Casq1 (calsequestrin 1)
- Cckar (cholecystokinin A receptor)
- Ccr2 (C-C motif chemokine receptor 2)
- Chd6 (chromodomain helicase DNA binding protein 6)
- Clcn1 (chloride channel, voltage-sensitive 1)
- Clcnka (chloride channel, voltage-sensitive Ka)
- Col6a3 (collagen, type VI, alpha 3)
- Cstf1 (cleavage stimulation factor, 3' pre-RNA, subunit 1)
- Cyp46a1 (cytochrome P450, family 46, subfamily a, polypeptide 1)
- Cyp7b1 (cytochrome P450, family 7, subfamily b, polypeptide 1)
- Dbi (diazepam binding inhibitor)
- Dhcr7 (7-dehydrocholesterol reductase)
- Dock9 (dedicator of cytokinesis 9)
- Dusp7 (dual specificity phosphatase 7)
- Elovl5 (ELOVL fatty acid elongase 5)
- Ensa (endosulfine alpha)
- Fkbp4 (FK506 binding protein 4)
- Fmnl2 (formin-like 2)
- Folr1 (folate receptor alpha)
- Gna14 (guanine nucleotide binding protein, alpha 14)
- Gnb2 (guanine nucleotide binding protein (G protein), beta 2)
- Gpbar1 (G protein-coupled bile acid receptor 1)
- Gpc4 (glypican 4)
- Gpcpd1 (glycerophosphocholine phosphodiesterase 1)
- Gpr12 (G-protein coupled receptor 12)
- Gramd1b (GRAM domain containing 1B)
- Hdac7 (histone deacetylase 7)
- Hgsnat (heparan-alpha-glucosaminide N-acetyltransferase)
- Cpd (carboxypeptidase D)
- Hsd3b7 (hydroxy-delta-5-steroid dehydrogenase, 3 beta- and steroid delta-isomerase 7)
- Igfals (insulin-like growth factor binding protein, acid labile subunit)
- Il2ra (interleukin 2 receptor, alpha chain)
- Ilrun (inflammation and lipid regulator with UBA-like and NBR1-like domains)
- Insig1 (insulin induced gene 1)
- Itm2c (integral membrane protein 2C)
- Kcnab3 (potassium voltage-gated channel, shaker-related subfamily, beta member 3)
- Kpna2 (karyopherin subunit alpha 2)
- Lcat (lecithin cholesterol acyltransferase)
- Ldlr (low density lipoprotein receptor)
- Lipe (lipase E, hormone sensitive type)
- Lipg (lipase G, endothelial type)
- Lmod3 (leiomodin 3 (fetal))
- Lpin1 (lipin 1)
- Mamld1 (mastermind-like domain containing 1)
- Nceh1 (neutral cholesterol ester hydrolase 1)
- Ndufa1 (NADH:ubiquinone oxidoreductase subunit A1)
- Nhlh2 (nescient helix loop helix 2)
- Notum (notum palmitoleoyl-protein carboxylesterase)
- Npc1 (NPC intracellular cholesterol transporter 1)
- Nphp3 (nephronophthisis 3 (adolescent))
- Nr1h2 (nuclear receptor subfamily 1, group H, member 2)
- Nr1h3 (nuclear receptor subfamily 1, group H, member 3)
- Pcsk9 (proprotein convertase subtilisin/kexin type 9)
- Pdpr (pyruvate dehydrogenase phosphatase regulatory subunit)
- Plxna4 (plexin A4)
- Polr3d (polymerase (RNA) III (DNA directed) polypeptide D)
- Pon2 (paraoxonase 2)
- Ppp2r2b (protein phosphatase 2, regulatory subunit B, beta)
- Pttg1 (pituitary tumor-transforming gene 1)
- Rab36 (RAB36, member RAS oncogene family)
- Rnf180 (ring finger protein 180)
- Rrbp1 (ribosome binding protein 1)
- Sack1h (scaffolding CK1 anchoring protein H)
- Saxo6 (stabilizer of axonemal microtubules 6)
- Sc5d (sterol-C5-desaturase)
- Cd36 (CD36 molecule)
- Scarb1 (scavenger receptor class B, member 1)
- Scd1 (stearoyl-Coenzyme A desaturase 1)
- Sftpd (surfactant associated protein D)
- Soat1 (sterol O-acyltransferase 1)
- Soat2 (sterol O-acyltransferase 2)
- Taf2 (TATA-box binding protein associated factor 2)
- Tctn3 (tectonic family member 3)
- Tle4 (transducin-like enhancer of split 4)
- Tm6sf2 (transmembrane 6 superfamily member 2)
- Tmem132b (transmembrane protein 132B)
- Tmem212 (transmembrane protein 212)
- Tnfrsf1a (tumor necrosis factor receptor superfamily, member 1a)
- U2af2 (U2 small nuclear ribonucleoprotein auxiliary factor (U2AF) 2)
- Unc119b (unc-119 lipid binding chaperone B)
- Uts2 (urotensin 2)
- Vkorc1l1 (vitamin K epoxide reductase complex, subunit 1-like 1)
- Vsig4 (V-set and immunoglobulin domain containing 4)
- Zfp638 (zinc finger protein 638)
- Zfp750 (zinc finger protein 750)
- Zfp787 (zinc finger protein 787)
